uridine metabolic process (GO:0046108)
Homo sapiens, miEAA, GO Annotations indirect mature

microRNAs (6):
- hsa-let-7a-5p
- hsa-miR-4778-5p
- hsa-miR-7114-5p
- hsa-miR-134-3p
- hsa-miR-26a-1-3p
- hsa-miR-26a-2-3p
